Disease: spermatogenic failure 40
Species: Homo sapiens
Database: Rat Genome Database disease ontology annotations
Description: A spermatogenic failure characterized by multiple morphologic abnormalities of the flagella resulting in severely reduced to absent sperm motility and abnormalities of the sperm head that has material basis in homozygous or compound heterozygous mutation in the CFAP65 gene on chromosome 2q35.
Identifier: DOID:0111918
Synonyms: CFAP65-RELATED CONDITION; SPGF40
Parent terms: is a autosomal recessive disease; is a spermatogenic failure
Evidence codes: IAGP association of genotype and phenotype; ISS sequence or structural similarity

Genes annotated directly (1):
- CFAP65 (cilia and flagella associated protein 65): IAGP from ClinVar; IAGP from OMIM; IAGP from ClinVar PMID:25741868; 1 more
